NVP-TAE684
Homo sapiens, DGIdb

Targets (103):
- ABL1 (ABL proto-oncogene 1, non-receptor tyrosine kinase): DTC
- ACVR1 (activin A receptor type 1): DTC
- ALK (ALK receptor tyrosine kinase): inhibitor; GuideToPharmacology
- AURKA (aurora kinase A): DTC
- AURKB (aurora kinase B): DTC
- AXL (AXL receptor tyrosine kinase): DTC
- BLK (BLK proto-oncogene, Src family tyrosine kinase): DTC
- BRSK1 (BR serine/threonine kinase 1): DTC
- BTK (Bruton tyrosine kinase): DTC
- CAMK1D (calcium/calmodulin dependent protein kinase ID): DTC
- CAMK2A (calcium/calmodulin dependent protein kinase II alpha): DTC
- CAMK2B (calcium/calmodulin dependent protein kinase II beta): DTC
- CAMK2D (calcium/calmodulin dependent protein kinase II delta): DTC
- CAMK2G (calcium/calmodulin dependent protein kinase II gamma): DTC
- CDC42BPA (CDC42 binding protein kinase alpha): DTC
- CDK1 (cyclin dependent kinase 1): DTC
- CDK2 (cyclin dependent kinase 2): DTC
- CDK5 (cyclin dependent kinase 5): DTC
- CDK7 (cyclin dependent kinase 7): DTC
- CHEK1 (checkpoint kinase 1): DTC
- CHEK2 (checkpoint kinase 2): DTC
- CLK2 (CDC like kinase 2): DTC
- CLK4 (CDC like kinase 4): DTC
- CSF1R (colony stimulating factor 1 receptor): DTC
- DAPK3 (death associated protein kinase 3): DTC
- DCLK1 (doublecortin like kinase 1): DTC
- DYRK1B (dual specificity tyrosine phosphorylation regulated kinase 1B): DTC
- EGFR (epidermal growth factor receptor): DTC
- ERBB2 (erb-b2 receptor tyrosine kinase 2): DTC
- ERBB4 (erb-b2 receptor tyrosine kinase 4): DTC
- FGFR1 (fibroblast growth factor receptor 1): DTC
- FGFR3 (fibroblast growth factor receptor 3): DTC
- FLT1 (fms related receptor tyrosine kinase 1): DTC
- FLT3 (fms related receptor tyrosine kinase 3): DTC
- FLT4 (fms related receptor tyrosine kinase 4): DTC
- FRK (fyn related Src family tyrosine kinase): DTC
- FYN (FYN proto-oncogene, Src family tyrosine kinase): DTC
- GRK5 (G protein-coupled receptor kinase 5): DTC
- IKBKE (inhibitor of nuclear factor kappa B kinase subunit epsilon): DTC
- INSR (insulin receptor): DTC
- IRAK1 (interleukin 1 receptor associated kinase 1): DTC
- IRAK4 (interleukin 1 receptor associated kinase 4): DTC
- ITK (IL2 inducible T cell kinase): DTC
- JAK2 (Janus kinase 2): DTC
- JAK3 (Janus kinase 3): DTC
- KDR (kinase insert domain receptor): DTC
- LCK (LCK proto-oncogene, Src family tyrosine kinase): DTC
- LIMK1 (LIM domain kinase 1): DTC
- LRRK2 (leucine rich repeat kinase 2): DTC
- LYN (LYN proto-oncogene, Src family tyrosine kinase): DTC
- MAP2K1 (mitogen-activated protein kinase kinase 1): DTC
- MAP2K2 (mitogen-activated protein kinase kinase 2): DTC
- MAP4K2 (mitogen-activated protein kinase kinase kinase kinase 2): DTC
- MAP4K4 (mitogen-activated protein kinase kinase kinase kinase 4): DTC
- MAP4K5 (mitogen-activated protein kinase kinase kinase kinase 5): DTC
- MAPK1 (mitogen-activated protein kinase 1): DTC
- MAPK8 (mitogen-activated protein kinase 8): DTC
- MAPK9 (mitogen-activated protein kinase 9): DTC
- MARK3 (microtubule affinity regulating kinase 3): DTC
- MELK (maternal embryonic leucine zipper kinase): DTC
- MET (MET proto-oncogene, receptor tyrosine kinase): DTC
- MINK1 (misshapen like kinase 1): DTC
- MKNK2 (MAPK interacting serine/threonine kinase 2): DTC
- MST1R (macrophage stimulating 1 receptor): DTC
- NEK2 (NIMA related kinase 2): DTC
- NEK4 (NIMA related kinase 4): DTC
- PAK1 (p21 (RAC1) activated kinase 1): DTC
- PAK4 (p21 (RAC1) activated kinase 4): DTC
- PDGFRA (platelet derived growth factor receptor alpha): DTC
- PDGFRB (platelet derived growth factor receptor beta): DTC
- PDPK1 (3-phosphoinositide dependent protein kinase 1): DTC
- PHKG2 (phosphorylase kinase catalytic subunit gamma 2): DTC
- PKN2 (protein kinase N2): DTC
- PLK1 (polo like kinase 1): DTC
- PLK3 (polo like kinase 3): DTC
- PLK4 (polo like kinase 4): DTC
- PRKAA1 (protein kinase AMP-activated catalytic subunit alpha 1): DTC
- PRKACA (protein kinase cAMP-activated catalytic subunit alpha): DTC
- PRKCD (protein kinase C delta): DTC
- PRKCQ (protein kinase C theta): DTC
- PRKD2 (protein kinase D2): DTC
- PRKD3 (protein kinase D3): DTC
- PRKG1 (protein kinase cGMP-dependent 1): DTC
- PTK6 (protein tyrosine kinase 6): DTC
- RET (ret proto-oncogene): DTC
- ROCK1 (Rho associated coiled-coil containing protein kinase 1): DTC
- ROCK2 (Rho associated coiled-coil containing protein kinase 2): DTC
- RPS6KA3 (ribosomal protein S6 kinase A3): DTC
- RPS6KB1 (ribosomal protein S6 kinase B1): DTC
- SLK (STE20 like kinase): DTC
- SRC (SRC proto-oncogene, non-receptor tyrosine kinase): DTC
- SRMS (src-related kinase lacking C-terminal regulatory tyrosine and N-terminal myristylation sites): DTC
- SRPK1 (SRSF protein kinase 1): DTC
- STK17A (serine/threonine kinase 17a): DTC
- STK3 (serine/threonine kinase 3): DTC
- SYK (spleen associated tyrosine kinase): DTC
- TAOK1 (TAO kinase 1): DTC
- TBK1 (TANK binding kinase 1): DTC
- TNK2 (tyrosine kinase non receptor 2): DTC
- TSSK1B (testis specific serine kinase 1B): DTC
- TSSK2 (testis specific serine kinase 2): DTC
- TYK2 (tyrosine kinase 2): DTC
- YES1 (YES proto-oncogene 1, Src family tyrosine kinase): DTC
